# STAT3 (signal transducer and activator of transcription 3) (part 1 of 5)

Organism: Homo sapiens
Source: TFLink, small- and large-scale evidence

Targets (15309):
A1BG, A2M, A2ML1, AAAS, AACS, AADAT, AAGAB, AAK1, AAMDC, AAMP, AANAT, AAR2, AARS1, AARS2, AARSD1, AASDH, AASDHPPT, AASS, AATF, ABAT, ABCA1, ABCA10, ABCA12, ABCA13, ABCA2,
ABCA3, ABCA4, ABCA5, ABCA6, ABCA7, ABCA9, ABCB10, ABCB6, ABCB7, ABCB8, ABCB9, ABCC1, ABCC10, ABCC2, ABCC3, ABCC4, ABCC5, ABCC8, ABCD2, ABCD3, ABCD4, ABCE1, ABCF1, ABCF2, ABCF3,
ABCG1, ABCG4, ABCG5, ABCG8, ABHD1, ABHD10, ABHD11, ABHD12, ABHD12B, ABHD13, ABHD14A, ABHD14A-ACY1, ABHD14B, ABHD15, ABHD16A, ABHD17B, ABHD17C, ABHD18, ABHD2, ABHD3, ABHD4, ABHD5, ABHD6, ABHD8, ABI1,
ABI2, ABI3BP, ABITRAM, ABL1, ABL2, ABLIM1, ABLIM2, ABLIM3, ABR, ABRACL, ABRAXAS1, ABRAXAS2, ABT1, ABTB1, ABTB2, ABTB3, ACAA1, ACAA2, ACACA, ACACB, ACAD10, ACAD11, ACAD8, ACAD9, ACADL,
ACADM, ACADS, ACADSB, ACADVL, ACAN, ACAP1, ACAP2, ACAP3, ACAT1, ACAT2, ACBD3, ACBD4, ACBD5, ACBD6, ACBD7, ACCS, ACD, ACE, ACE2, ACER1, ACER2, ACER3, ACHE, ACIN1, ACKR2,
ACKR3, ACLY, ACMSD, ACO1, ACO2, ACOD1, ACOT1, ACOT11, ACOT12, ACOT13, ACOT2, ACOT4, ACOT6, ACOT7, ACOT8, ACOT9, ACOX1, ACOX2, ACOX3, ACOXL, ACP1, ACP2, ACP3, ACP4, ACP5,
ACP6, ACRBP, ACSBG1, ACSBG2, ACSF2, ACSF3, ACSL1, ACSL3, ACSL4, ACSL5, ACSM1, ACSM3, ACSM4, ACSS1, ACSS2, ACTA1, ACTA2, ACTB, ACTBL2, ACTG1, ACTL6A, ACTL6B, ACTL8, ACTMAP, ACTN1,
ACTN2, ACTN3, ACTN4, ACTR10, ACTR1A, ACTR1B, ACTR2, ACTR3, ACTR3B, ACTR3C, ACTR5, ACTR6, ACTR8, ACTRT3, ACVR1, ACVR1B, ACVR2A, ACVR2B, ACVRL1, ACY1, ACY3, ACYP1, ACYP2, ADA, ADA2,
ADAD2, ADAM10, ADAM11, ADAM12, ADAM15, ADAM17, ADAM19, ADAM22, ADAM28, ADAM29, ADAM30, ADAM8, ADAM9, ADAMDEC1, ADAMTS1, ADAMTS12, ADAMTS13, ADAMTS14, ADAMTS15, ADAMTS16, ADAMTS17, ADAMTS18, ADAMTS19, ADAMTS20, ADAMTS3,
ADAMTS4, ADAMTS5, ADAMTS6, ADAMTS7, ADAMTS9, ADAMTSL1, ADAMTSL3, ADAMTSL4, ADAMTSL5, ADAP1, ADAP2, ADAR, ADARB1, ADARB2, ADAT1, ADAT2, ADAT3, ADCK1, ADCK2, ADCK5, ADCY2, ADCY3, ADCY4, ADCY6, ADCY7,
ADCY9, ADCYAP1, ADD1, ADD2, ADD3, ADGB, ADGRA2, ADGRA3, ADGRB1, ADGRB2, ADGRD1, ADGRD2, ADGRE2, ADGRE3, ADGRE5, ADGRF1, ADGRF2P, ADGRF3, ADGRF4, ADGRF5, ADGRG1, ADGRG3, ADGRG6, ADGRG7, ADGRL1,
ADGRL2, ADGRL3, ADGRL4, ADGRV1, ADH1C, ADH5, ADH6, ADHFE1, ADI1, ADIPOQ, ADIPOR1, ADIPOR2, ADIRF, ADISSP, ADK, ADM, ADM2, ADM5, ADNP, ADNP2, ADO, ADORA1, ADORA2A, ADORA2B, ADORA3,
ADPGK, ADPRH, ADPRHL1, ADPRM, ADPRS, ADRA1A, ADRA1B, ADRA1D, ADRA2A, ADRA2B, ADRB1, ADRB2, ADRM1, ADSL, ADSS1, ADSS2, ADTRP, AEBP1, AEBP2, AEN, AFAP1, AFAP1L1, AFAP1L2, AFDN, AFF1,
AFF3, AFF4, AFG1L, AFG2A, AFG2B, AFG3L2, AFMID, AFP, AFTPH, AGA, AGAP1, AGAP2, AGAP3, AGBL1, AGBL2, AGBL3, AGBL4, AGBL5, AGFG1, AGFG2, AGGF1, AGK, AGL, AGMAT, AGO1,
AGO2, AGO3, AGO4, AGPAT1, AGPAT2, AGPAT3, AGPAT4, AGPAT5, AGPS, AGR2, AGRN, AGT, AGTPBP1, AGTRAP, AGXT, AHCTF1, AHCY, AHCYL1, AHCYL2, AHDC1, AHI1, AHNAK, AHNAK2, AHR, AHRR,
AHSA1, AHSA2P, AHSP, AIDA, AIF1, AIF1L, AIFM1, AIFM2, AIFM3, AIG1, AIM2, AIMP1, AIMP2, AIP, AIPL1, AIRE, AIRIM, AJAP1, AJM1, AJUBA, AK1, AK2, AK3, AK4, AK5,
AK6, AK7, AK8, AK9, AKAP1, AKAP10, AKAP11, AKAP12, AKAP13, AKAP17A, AKAP19, AKAP3, AKAP4, AKAP5, AKAP6, AKAP7, AKAP8, AKAP8L, AKAP9, AKIP1, AKIRIN1, AKIRIN2, AKNA, AKNAD1, AKR1A1,
AKR1B1, AKR1B15, AKR1C1, AKR1C2, AKR1C3, AKR1D1, AKR1E2, AKR7A2, AKR7A3, AKT1, AKT1S1, AKT2, AKT3, AKTIP, ALAD, ALAS1, ALCAM, ALDH16A1, ALDH18A1, ALDH1A1, ALDH1A2, ALDH1A3, ALDH1B1, ALDH1L1, ALDH1L2,
ALDH2, ALDH3A1, ALDH3A2, ALDH3B1, ALDH3B2, ALDH4A1, ALDH5A1, ALDH6A1, ALDH7A1, ALDH9A1, ALDOA, ALG1, ALG10, ALG10B, ALG11, ALG12, ALG13, ALG14, ALG1L1P, ALG1L2, ALG2, ALG3, ALG5, ALG6, ALG8,
ALG9, ALK, ALKAL1, ALKAL2, ALKBH1, ALKBH2, ALKBH3, ALKBH4, ALKBH5, ALKBH6, ALKBH7, ALKBH8, ALLC, ALMS1, ALOX12, ALOX12B, ALOX5AP, ALOXE3, ALPK1, ALPK2, ALPL, ALPP, ALS2, ALS2CL, ALX1,
ALX4, ALYREF, AMACR, AMBRA1, AMD1, AMDHD1, AMDHD2, AMER1, AMER2, AMER3, AMFR, AMH, AMHR2, AMIGO1, AMIGO2, AMIGO3, AMMECR1, AMN, AMN1, AMOT, AMOTL1, AMOTL2, AMPD2, AMPD3, AMPH,
AMZ2, ANAPC1, ANAPC10, ANAPC11, ANAPC13, ANAPC15, ANAPC16, ANAPC2, ANAPC4, ANAPC5, ANAPC7, ANG, ANGEL1, ANGEL2, ANGPT1, ANGPTL2, ANGPTL4, ANGPTL6, ANGPTL8, ANHX, ANK1, ANK2, ANK3, ANKAR, ANKDD1A,
ANKDD1B, ANKEF1, ANKFN1, ANKFY1, ANKH, ANKHD1, ANKHD1-EIF4EBP3, ANKIB1, ANKK1, ANKLE1, ANKLE2, ANKMY1, ANKMY2, ANKRA2, ANKRD1, ANKRD10, ANKRD11, ANKRD12, ANKRD13A, ANKRD13B, ANKRD13C, ANKRD13C-DT, ANKRD13D, ANKRD16, ANKRD17,
ANKRD18A, ANKRD18B, ANKRD2, ANKRD22, ANKRD23, ANKRD24, ANKRD26, ANKRD27, ANKRD28, ANKRD29, ANKRD30A, ANKRD31, ANKRD33, ANKRD33B, ANKRD34A, ANKRD34B, ANKRD35, ANKRD36, ANKRD36B, ANKRD36C, ANKRD37, ANKRD39, ANKRD40, ANKRD40CL, ANKRD42,
ANKRD44, ANKRD45, ANKRD46, ANKRD49, ANKRD50, ANKRD52, ANKRD53, ANKRD54, ANKRD55, ANKRD60, ANKRD62, ANKRD63, ANKRD65, ANKRD7, ANKRD9, ANKS1A, ANKS1B, ANKS3, ANKS6, ANKUB1, ANKZF1, ANLN, ANO1, ANO10, ANO4,
ANO5, ANO6, ANO8, ANO9, ANOS1, ANP32A, ANP32B, ANP32E, ANTKMT, ANTXR2, ANTXRL, ANXA1, ANXA11, ANXA2, ANXA2R, ANXA3, ANXA4, ANXA5, ANXA6, ANXA7, ANXA8, ANXA9, AOAH, AOPEP, AOX1,
AP1AR, AP1B1, AP1G1, AP1G2, AP1M1, AP1M2, AP1S1, AP1S2, AP1S3, AP2A1, AP2A2, AP2B1, AP2M1, AP2S1, AP3B1, AP3B2, AP3D1, AP3M1, AP3M2, AP3S1, AP3S2, AP4B1, AP4E1, AP4M1, AP4S1,
AP5B1, AP5M1, AP5S1, AP5Z1, APAF1, APBA1, APBA2, APBA3, APBB1, APBB1IP, APBB2, APBB3, APC, APC2, APCDD1, APCDD1L, APEH, APEX1, APEX2, APH1A, APH1B, API5, APIP, APLF, APLN,
APLP1, APLP2, APMAP, APOA2, APOA5, APOB, APOBEC1, APOBEC3B, APOBEC3C, APOBEC3D, APOBEC3G, APOBEC3H, APOBR, APOC2, APOD, APOL1, APOL2, APOL3, APOL4, APOL6, APOLD1, APOO, APOOL, APP, APPBP2,
APPL1, APPL2, APRT, APTX, AQP3, AQP5, AQP6, AQP7, AQP9, AQR, AR, ARAF, ARAP1, ARAP2, ARAP3, ARB2A, ARCN1, AREG, AREL1, ARF1, ARF3, ARF4, ARF5, ARF6, ARFGAP1,
ARFGAP2, ARFGAP3, ARFGEF1, ARFGEF2, ARFGEF3, ARFIP1, ARFIP2, ARFRP1, ARG2, ARGLU1, ARHGAP1, ARHGAP11A, ARHGAP11B, ARHGAP12, ARHGAP15, ARHGAP17, ARHGAP18, ARHGAP19, ARHGAP21, ARHGAP22, ARHGAP24, ARHGAP25, ARHGAP26, ARHGAP27, ARHGAP28,
ARHGAP29, ARHGAP30, ARHGAP31, ARHGAP32, ARHGAP33, ARHGAP35, ARHGAP36, ARHGAP39, ARHGAP4, ARHGAP40, ARHGAP42, ARHGAP44, ARHGAP45, ARHGAP5, ARHGAP6, ARHGAP8, ARHGAP9, ARHGDIA, ARHGDIB, ARHGDIG, ARHGEF1, ARHGEF10, ARHGEF10L, ARHGEF11, ARHGEF12,
ARHGEF16, ARHGEF17, ARHGEF18, ARHGEF19, ARHGEF2, ARHGEF25, ARHGEF26, ARHGEF28, ARHGEF3, ARHGEF37, ARHGEF38, ARHGEF39, ARHGEF4, ARHGEF40, ARHGEF6, ARHGEF7, ARHGEF9, ARID1A, ARID1B, ARID2, ARID3A, ARID3B, ARID3C, ARID4A, ARID4B,
ARID5A, ARID5B, ARIH1, ARIH2, ARIH2OS, ARK2C, ARK2N, ARL1, ARL10, ARL11, ARL13B, ARL14, ARL14EP, ARL14EPL, ARL15, ARL16, ARL17A, ARL2, ARL2-SNX15, ARL2BP, ARL3, ARL4A, ARL4C, ARL4D, ARL5A,
ARL5B, ARL6, ARL6IP1, ARL6IP4, ARL6IP5, ARL6IP6, ARL8A, ARL8B, ARLN, ARMC1, ARMC10, ARMC12, ARMC2, ARMC3, ARMC5, ARMC6, ARMC7, ARMC8, ARMC9, ARMCX3, ARMCX4, ARMCX5, ARMCX6, ARMH1, ARMH3,
ARMH4, ARNT, ARNT2, ARPC1A, ARPC1B, ARPC2, ARPC3, ARPC4, ARPC4-TTLL3, ARPC5, ARPC5L, ARPIN, ARPIN-AP3S2, ARPP19, ARRB1, ARRB2, ARRDC1, ARRDC2, ARRDC3, ARRDC4, ARSA, ARSB, ARSD, ARSF, ARSG,
ARSI, ARSJ, ARSK, ARSL, ART5, ARTN, ARV1, ARVCF, AS3MT, ASAH1, ASAP1, ASAP2, ASB1, ASB14, ASB18, ASB2, ASB3, ASB4, ASB5, ASB6, ASB7, ASB8, ASB9, ASCC1, ASCC2,
ASCC3, ASCL2, ASCL4, ASCL5, ASDURF, ASF1A, ASF1B, ASGR1, ASH1L, ASH2L, ASIC1, ASIC4, ASL, ASMT, ASMTL, ASNS, ASNSD1, ASPA, ASPDH, ASPG, ASPH, ASPHD1, ASPHD2, ASPM, ASPNAT,
ASPSCR1, ASRGL1, ASS1, ASTE1, ASTL, ASTN2, ASXL1, ASXL2, ASXL3, ASZ1, ATAD1, ATAD2, ATAD2B, ATAD3A, ATAD3B, ATAD3C, ATAD5, ATAT1, ATE1, ATF1, ATF2, ATF3, ATF4, ATF5, ATF6,
ATF6B, ATF7, ATF7-NPFF, ATF7IP, ATF7IP2, ATG10, ATG101, ATG12, ATG13, ATG14, ATG16L1, ATG16L2, ATG2A, ATG2B, ATG3, ATG4A, ATG4B, ATG4C, ATG4D, ATG5, ATG7, ATG9A, ATG9B, ATIC, ATL1,
ATL2, ATL3, ATM, ATMIN, ATN1, ATOH8, ATOSA, ATOSB, ATOX1, ATP10A, ATP10B, ATP10D, ATP11A, ATP11B, ATP11C, ATP12A, ATP13A1, ATP13A2, ATP13A3, ATP13A4, ATP13A5, ATP1A1, ATP1A3, ATP1A4, ATP1B1,
ATP1B3, ATP23, ATP2A1, ATP2A2, ATP2A3, ATP2B1, ATP2B2, ATP2B3, ATP2B4, ATP2C1, ATP2C2, ATP5F1A, ATP5F1B, ATP5F1C, ATP5F1D, ATP5F1E, ATP5IF1, ATP5MC1, ATP5MC2, ATP5MC3, ATP5ME, ATP5MF, ATP5MF-PTCD1, ATP5MG, ATP5MJ,
ATP5MK, ATP5PB, ATP5PD, ATP5PF, ATP5PO, ATP6AP1, ATP6AP1L, ATP6AP2, ATP6V0A1, ATP6V0A2, ATP6V0A4, ATP6V0B, ATP6V0C, ATP6V0D1, ATP6V0D2, ATP6V0E1, ATP6V0E2, ATP6V1A, ATP6V1B1, ATP6V1B2, ATP6V1C1, ATP6V1C2, ATP6V1D, ATP6V1E1, ATP6V1E2,
ATP6V1F, ATP6V1G1, ATP6V1G2, ATP6V1G2-DDX39B, ATP6V1G3, ATP6V1H, ATP7A, ATP7B, ATP8A1, ATP8B1, ATP8B2, ATP8B3, ATP8B4, ATP9A, ATP9B, ATPAF1, ATPAF2, ATPSCKMT, ATR, ATRAID, ATRIP, ATRN, ATRNL1, ATRX, ATXN1,
ATXN10, ATXN1L, ATXN2, ATXN2L, ATXN3, ATXN7, ATXN7L1, ATXN7L2, ATXN7L3, ATXN7L3B, AUH, AUNIP, AUP1, AURKA, AURKAIP1, AURKB, AURKC, AUTS2, AVEN, AVL9, AVP, AVPI1, AVPR1A, AVPR1B, AVPR2,
AXDND1, AXIN1, AXIN2, AXL, AZGP1, AZI2, AZIN1, AZIN2, B2M, B3GALNT1, B3GALNT2, B3GALT4, B3GALT5, B3GALT6, B3GAT1, B3GAT2, B3GAT3, B3GLCT, B3GNT2, B3GNT3, B3GNT4, B3GNT5, B3GNT7, B3GNT8, B4GALNT1,
B4GALNT3, B4GALT1, B4GALT2, B4GALT3, B4GALT4, B4GALT5, B4GALT6, B4GALT7, B4GAT1, B9D1, B9D2, BAALC, BABAM1, BABAM2, BACE1, BACE2, BACH1, BACH2, BAD, BAG1, BAG2, BAG3, BAG4, BAG5, BAG6,
BAHCC1, BAHD1, BAIAP2, BAIAP2L1, BAIAP2L2, BAIAP3, BAK1, BAMBI, BANF1, BANK1, BANP, BAP1, BAP18, BARD1, BARHL1, BARHL2, BARX2, BASP1, BATF, BATF2, BATF3, BAX, BAZ1A, BAZ1B, BAZ2A,
BAZ2B, BBC3, BBIP1, BBLN, BBOF1, BBOX1, BBS1, BBS10, BBS12, BBS2, BBS4, BBS5, BBS7, BBS9, BBX, BCAM, BCAN, BCAP29, BCAP31, BCAR1, BCAR3, BCAS2, BCAS3, BCAS4, BCAT1,
BCAT2, BCCIP, BCDIN3D, BCHE, BCKDHA, BCKDHB, BCKDK, BCL10, BCL11A, BCL11B, BCL2, BCL2A1, BCL2L1, BCL2L10, BCL2L11, BCL2L12, BCL2L13, BCL2L15, BCL2L2, BCL3, BCL6, BCL6B, BCL7A, BCL7B, BCL7C,
BCL9, BCL9L, BCLAF1, BCO1, BCO2, BCOR, BCORL1, BCR, BCS1L, BDH1, BDH2, BDKRB1, BDKRB2, BDNF, BDP1, BEAN1, BECN1, BECN2, BEGAIN, BEND2, BEND3, BEND4, BEND5, BEND6, BEND7,
BEST1, BEST2, BEST3, BET1, BET1L, BEX1, BEX4, BFAR, BFSP1, BFSP2, BGLAP, BHLHA15, BHLHA9, BHLHE23, BHLHE40, BHLHE41, BHMT2, BICC1, BICD1, BICD2, BICDL1, BICDL2, BICRA, BICRAL, BID,
BIK, BIN1, BIN2, BIN3, BIRC2, BIRC3, BIRC5, BIRC6, BIRC7, BIVM, BIVM-ERCC5, BKGD, BLCAP, BLK, BLM, BLMH, BLNK, BLOC1S1, BLOC1S2, BLOC1S3, BLOC1S4, BLOC1S5, BLOC1S5-TXNDC5, BLOC1S6, BLTP1,
BLTP2, BLTP3A, BLTP3B, BLVRA, BLVRB, BLZF1, BMAL1, BMAL2, BMERB1, BMF, BMI1, BMP1, BMP2K, BMP3, BMP4, BMP5, BMP6, BMP7, BMP8A, BMP8B, BMPER, BMPR1A, BMPR1B, BMPR2, BMS1,
BMX, BNC1, BNC2, BNIP1, BNIP2, BNIP3, BNIP3L, BNIP5, BOC, BOD1, BOD1L1, BOD1L2, BOLA1, BOLA3, BOLL, BOP1, BORA, BORCS5, BORCS6, BORCS7, BORCS7-ASMT, BORCS8, BPGM, BPHL, BPI,
BPIFB3, BPIFB6, BPIFC, BPNT1, BPNT2, BPTF, BRAF, BRAP, BRAT1, BRCA1, BRCA2, BRCC3, BRD1, BRD10, BRD2, BRD3, BRD3OS, BRD4, BRD7, BRD8, BRD9, BRF1, BRF2, BRI3, BRI3BP,
BRICD5, BRINP1, BRINP2, BRINP3, BRIP1, BRIX1, BRK1, BRME1, BRMS1, BRMS1L, BROX, BRPF1, BRPF3, BRSK1, BRSK2, BRWD1, BRWD3, BSCL2, BSDC1, BSG, BSN, BSND, BST1, BST2, BTAF1,
BTBD1, BTBD10, BTBD17, BTBD18, BTBD19, BTBD2, BTBD3, BTBD6, BTBD7, BTBD8, BTBD9, BTC, BTD, BTF3, BTF3L4, BTG1, BTG2, BTG3, BTG4, BTK, BTLA, BTN2A2, BTN3A3, BTNL8, BTRC,
BUB1, BUB1B, BUB3, BUD13, BUD23, BUD31, BYSL, BZW1, BZW2, C10orf143, C10orf53, C10orf55, C10orf67, C10orf90, C11orf16, C11orf21, C11orf24, C11orf42, C11orf52, C11orf65, C11orf68, C11orf71, C11orf86, C11orf87, C11orf91,
C11orf96, C11orf98, C12orf42, C12orf43, C12orf57, C12orf60, C12orf76, C13orf46, C14orf119, C14orf132, C14orf39, C14orf93, C15orf40, C15orf61, C15orf62, C16orf46, C16orf54, C16orf86, C16orf89, C16orf90, C16orf95, C17orf100, C17orf107, C17orf113, C17orf58,
C17orf75, C18orf21, C18orf32, C18orf54, C18orf63, C19orf12, C19orf25, C19orf33, C19orf38, C19orf44, C19orf47, C19orf48P, C19orf53, C19orf67, C19orf73, C19orf81, C1D, C1GALT1, C1GALT1C1, C1GALT1C1L, C1orf105, C1orf116, C1orf122, C1orf141, C1orf146,
C1orf159, C1orf167, C1orf174, C1orf198, C1orf21, C1orf210, C1orf216, C1orf226, C1orf232, C1orf35, C1orf50, C1orf52, C1orf53, C1orf54, C1orf56, C1orf74, C1orf87, C1QA, C1QB, C1QBP, C1QC, C1QL2, C1QL4, C1QTNF1, C1QTNF2,
C1QTNF4, C1QTNF6, C1QTNF7, C1QTNF8, C1QTNF9B, C1R, C1RL, C1S, C2, C20orf141, C20orf144, C20orf204, C20orf96, C21orf58, C21orf91, C22orf23, C22orf39, C22orf46P, C2CD2L, C2CD3, C2CD4A, C2CD4B, C2CD4C, C2CD4D, C2CD5,
C2orf15, C2orf42, C2orf68, C2orf69, C2orf76, C2orf81, C2orf92, C3, C3AR1, C3orf18, C3orf38, C3orf52, C3orf62, C3orf70, C3orf80, C3orf85, C3orf86P, C4BPA, C4BPB, C4orf33, C4orf36, C4orf46, C4orf50, C4orf51, C4orf54,
C5AR1, C5AR2, C5orf15, C5orf22, C5orf24, C5orf34, C5orf46, C5orf47, C5orf52, C5orf63, C5orf67, C6orf120, C6orf132, C6orf136, C6orf141, C6orf47, C6orf52, C6orf58, C6orf62, C6orf89, C7orf25, C7orf57, C8G, C8orf33, C8orf34,
C8orf44, C8orf48, C8orf58, C8orf74, C8orf76, C8orf82, C8orf88, C9, C9orf152, C9orf40, C9orf43, C9orf50, C9orf72, C9orf78, C9orf85, CA1, CA10, CA11, CA12, CA13, CA14, CA2, CA4, CA5B, CA6,
CA7, CA8, CAAP1, CAB39, CAB39L, CABCOCO1, CABIN1, CABLES1, CABLES2, CABP1, CABP4, CACFD1, CACHD1, CACNA1A, CACNA1B, CACNA1C, CACNA1D, CACNA1E, CACNA1H, CACNA1I, CACNA1S, CACNA2D1, CACNA2D2, CACNA2D3, CACNA2D4,
CACNB1, CACNB2, CACNB3, CACNG1, CACNG2, CACNG6, CACNG7, CACNG8, CACTIN, CACUL1, CACYBP, CAD, CADM2, CADM3, CADM4, CADPS, CADPS2, CAGE1, CALB2, CALCA, CALCB, CALCOCO1, CALCOCO2, CALCR, CALCRL,
CALD1, CALHM2, CALHM5, CALHM6, CALM1, CALM2, CALM3, CALML5, CALR, CALR3, CALU, CAMK1, CAMK1D, CAMK1G, CAMK2B, CAMK2D, CAMK2G, CAMK2N1, CAMK2N2, CAMKK1, CAMKK2, CAMKMT, CAMLG, CAMP, CAMSAP1,
CAMSAP2, CAMSAP3, CAMTA1, CAMTA2, CAND1, CAND2, CANT1, CANX, CAP1, CAP2, CAPG, CAPN1, CAPN10, CAPN12, CAPN14, CAPN15, CAPN2, CAPN3, CAPN5, CAPN7, CAPN8, CAPNS1, CAPRIN1, CAPRIN2, CAPS,
CAPS2, CAPZA1, CAPZA2, CAPZB, CARD10, CARD14, CARD16, CARD17P, CARD18, CARD19, CARD6, CARD8, CARF, CARHSP1, CARINH, CARM1, CARMIL1, CARMIL2, CARMIL3, CARNMT1, CARS1, CARS2, CARTPT, CASC3, CASD1,
CASK, CASKIN1, CASKIN2, CASP1, CASP10, CASP14, CASP2, CASP3, CASP4, CASP5, CASP6, CASP7, CASP8, CASP9, CASS4, CAST, CASTOR1, CASTOR3P, CASZ1, CAT, CATIP, CATSPER1, CATSPER4, CATSPERD, CATSPERE,
CATSPERG, CATSPERT, CATSPERZ, CAV1, CAV2, CAVIN2, CAVIN3, CBFA2T2, CBFA2T3, CBFB, CBL, CBLB, CBLC, CBLL1, CBLN1, CBLN2, CBLN3, CBLN4, CBR1, CBR3, CBR4, CBX1, CBX2, CBX3, CBX4,
CBX5, CBX6, CBX7, CBX8, CBY1, CC2D1A, CC2D1B, CC2D2B, CCAR1, CCAR2, CCBE1, CCDC102A, CCDC102B, CCDC106, CCDC107, CCDC110, CCDC112, CCDC117, CCDC12, CCDC120, CCDC121, CCDC122, CCDC124, CCDC125, CCDC126,
CCDC127, CCDC13, CCDC134, CCDC136, CCDC137, CCDC138, CCDC14, CCDC140, CCDC142, CCDC144NL, CCDC146, CCDC148, CCDC149, CCDC15, CCDC150, CCDC154, CCDC157, CCDC159, CCDC163, CCDC167, CCDC169, CCDC170, CCDC171, CCDC174, CCDC175,
CCDC18, CCDC180, CCDC183, CCDC184, CCDC185, CCDC186, CCDC187, CCDC190, CCDC191, CCDC192, CCDC194, CCDC24, CCDC25, CCDC28A, CCDC28A-AS1, CCDC3, CCDC30, CCDC32, CCDC33, CCDC34, CCDC38, CCDC40, CCDC42, CCDC43, CCDC47,
CCDC50, CCDC51, CCDC57, CCDC59, CCDC6, CCDC61, CCDC62, CCDC66, CCDC68, CCDC69, CCDC7, CCDC70, CCDC71, CCDC71L, CCDC77, CCDC78, CCDC8, CCDC80, CCDC82, CCDC83, CCDC85A, CCDC85B, CCDC85C, CCDC86, CCDC87,
CCDC88A, CCDC88B, CCDC88C, CCDC9, CCDC90B, CCDC91, CCDC92, CCDC97, CCDC9B, CCER2, CCHCR1, CCKBR, CCL11, CCL17, CCL2, CCL20, CCL22, CCL25, CCL26, CCL27, CCL3, CCL3L1, CCL4, CCL4L1, CCL5,
CCM2, CCN1, CCN2, CCN3, CCN4, CCN5, CCNA1, CCNA2, CCNB1, CCNB1IP1, CCNB2, CCNB3, CCNC, CCND1, CCND2, CCND3, CCNDBP1, CCNE1, CCNE2, CCNF, CCNG1, CCNG2, CCNH, CCNI, CCNI2,
CCNJ, CCNJL, CCNK, CCNL1, CCNL2, CCNO, CCNP, CCNT1, CCNT2, CCNY, CCNYL1, CCP110, CCPG1, CCR1, CCR10, CCR3, CCR6, CCR7, CCRL2, CCS, CCSAP, CCSER1, CCSER2, CCT2, CCT3,
CCT4, CCT5, CCT6A, CCT6B, CCT7, CCT8, CCZ1, CCZ1B, CD109, CD14, CD151, CD163, CD163L1, CD164, CD164L2, CD180, CD19, CD1C, CD1D, CD200, CD22, CD24, CD248, CD27, CD274,
CD276, CD28, CD2AP, CD2BP2, CD300E, CD300H, CD300LD, CD300LG, CD302, CD320, CD34, CD36, CD37, CD3D, CD3G, CD4, CD40, CD44, CD46, CD47, CD48, CD5, CD53, CD55, CD58,
CD59, CD6, CD63, CD68, CD69, CD70, CD72, CD74, CD79A, CD79B, CD80, CD81, CD82, CD83, CD84, CD86, CD8A, CD9, CD93, CD96, CD99, CD99L2, CDADC1, CDAN1, CDC123,
CDC14A, CDC14B, CDC16, CDC20, CDC23, CDC25A, CDC25B, CDC25C, CDC26, CDC27, CDC34, CDC37, CDC37L1, CDC40, CDC42, CDC42BPA, CDC42BPB, CDC42BPG, CDC42EP1, CDC42EP2, CDC42EP3, CDC42EP4, CDC42EP5, CDC42SE1, CDC42SE2,
CDC45, CDC50A, CDC50B, CDC5L, CDC6, CDC7, CDC73, CDCA2, CDCA3, CDCA4, CDCA5, CDCA7, CDCA7L, CDCA8, CDCP1, CDCP2, CDH1, CDH15, CDH16, CDH2, CDH20, CDH22, CDH23, CDH24, CDH26,
CDH3, CDH4, CDH5, CDH6, CDH8, CDHR1, CDHR2, CDHR3, CDIN1, CDIP1, CDIPT, CDK1, CDK10, CDK11A, CDK11B, CDK12, CDK13, CDK14, CDK15, CDK16, CDK17, CDK19, CDK2, CDK20, CDK2AP1,
CDK2AP2, CDK3, CDK4, CDK5, CDK5R1, CDK5R2, CDK5RAP1, CDK5RAP2, CDK5RAP3, CDK6, CDK7, CDK8, CDK9, CDKAL1, CDKL1, CDKL2, CDKL3, CDKN1A, CDKN1B, CDKN1C, CDKN2A, CDKN2AIP, CDKN2B, CDKN2C, CDKN2D,
CDKN3, CDNF, CDO1, CDON, CDPF1, CDR2, CDR2L, CDRT4, CDS1, CDS2, CDT1, CDV3, CDX1, CDYL, CDYL2, CEACAM1, CEACAM19, CEACAM21, CEACAM5, CEACAM6, CEACAM7, CEACAM8, CEBPA, CEBPB, CEBPD,
CEBPE, CEBPG, CEBPZ, CEBPZOS, CELA2A, CELA2B, CELF1, CELF2, CELF4, CELF6, CELSR1, CELSR2, CELSR3, CEMIP, CEMIP2, CEMP1, CENATAC, CEND1, CENPA, CENPBD1P, CENPC, CENPE, CENPF, CENPH, CENPI,
CENPK, CENPL, CENPM, CENPN, CENPO, CENPP, CENPQ, CENPS, CENPS-CORT, CENPT, CENPU, CENPVL3, CENPW, CENPX, CEP104, CEP112, CEP120, CEP126, CEP128, CEP131, CEP135, CEP15, CEP152, CEP162, CEP164,
CEP170, CEP170B, CEP19, CEP192, CEP20, CEP250, CEP290, CEP295, CEP350, CEP41, CEP43, CEP44, CEP55, CEP57, CEP57L1, CEP63, CEP68, CEP70, CEP72, CEP76, CEP78, CEP83, CEP85, CEP85L, CEP89,
CEP95, CEP97, CEPT1, CERCAM, CERK, CERKL, CERS2, CERS4, CERS5, CERS6, CERT1, CES2, CES4A, CES5A, CETN1, CETN2, CETN3, CFAP100, CFAP107, CFAP119, CFAP144, CFAP161, CFAP184, CFAP20, CFAP206,
CFAP20DC, CFAP210, CFAP221, CFAP251, CFAP263, CFAP276, CFAP298, CFAP298-TCP10L, CFAP299, CFAP300, CFAP36, CFAP410, CFAP418, CFAP43, CFAP44, CFAP45, CFAP46, CFAP52, CFAP53, CFAP54, CFAP57, CFAP58, CFAP61, CFAP68, CFAP69,
CFAP70, CFAP73, CFAP74, CFAP77, CFAP90, CFAP91, CFAP96, CFAP97, CFAP97D1, CFAP99, CFB, CFD, CFDP1, CFH, CFI, CFL1, CFL2, CFLAR, CGAS, CGB2, CGB7, CGGBP1, CGN, CGNL1, CGRRF1,
CH25H, CHAC1, CHAC2, CHAD, CHADL, CHAF1A, CHAF1B, CHAMP1, CHAT, CHCHD1, CHCHD10, CHCHD2, CHCHD3, CHCHD4, CHCHD5, CHCHD6, CHCHD7, CHCT1, CHD1, CHD1L, CHD2, CHD3, CHD4, CHD5, CHD6,
CHD7, CHD8, CHD9, CHDH, CHEK1, CHEK2, CHERP, CHFR, CHGB, CHI3L1, CHI3L2, CHIC2, CHID1, CHIT1, CHKA, CHKB, CHKB-CPT1B, CHL1, CHLSN, CHM, CHML, CHMP1A, CHMP1B, CHMP2A, CHMP2B,
CHMP3, CHMP4A, CHMP4B, CHMP4C, CHMP5, CHMP6, CHMP7, CHN1, CHN2, CHODL, CHORDC1, CHP1, CHP2, CHPF, CHPF2, CHPT1, CHRAC1, CHRD, CHRDL1, CHRDL2, CHRM1, CHRM3, CHRNA1, CHRNA2, CHRNA5,
CHRNA6, CHRNA9, CHRNB1, CHRNB4, CHRND, CHRNE, CHST1, CHST11, CHST12, CHST13, CHST15, CHST2, CHST3, CHST5, CHST6, CHST7, CHST8, CHST9, CHSY1, CHSY3, CHTF18, CHTF8, CHTOP, CHUK, CHURC1,
CHURC1-FNTB, CIAO1, CIAO2A, CIAO2B, CIAO3, CIAPIN1, CIART, CIB1, CIB2, CIB4, CIBAR2, CIC, CIDEA, CIDEB, CIDEC, CIITA, CILK1, CILP2, CIMAP1B, CIMAP1C, CIMAP1D, CIMAP2, CIMAP3, CIMIP1, CIMIP2A,
CIMIP2C, CIMIP5, CIMIP6, CINP, CIP2A, CIPC, CIRBP, CIROP, CIRSR, CISD1, CISD2, CISD3, CISH, CIT, CITED1, CITED2, CITED4, CIZ1, CKAP2, CKAP2L, CKAP4, CKAP5, CKB, CKLF, CKLF-CMTM1,
CKM, CKMT2, CKS1B, CKS2, CLASP1, CLASP2, CLASRP, CLBA1, CLCA1, CLCA2, CLCA4, CLCC1, CLCF1, CLCN1, CLCN2, CLCN3, CLCN4, CLCN5, CLCN6, CLCN7, CLDN1, CLDN11, CLDN12, CLDN14, CLDN15,
CLDN16, CLDN19, CLDN2, CLDN20, CLDN23, CLDN25, CLDN3, CLDN4, CLDN6, CLDN7, CLDN8, CLDND1, CLEC12A, CLEC12B, CLEC14A, CLEC16A, CLEC17A, CLEC19A, CLEC1A, CLEC2A, CLEC2B, CLEC2D, CLEC2L, CLEC3B, CLEC4A,
CLEC4C, CLEC4D, CLEC6A, CLEC7A, CLEC9A, CLECL1, CLGN, CLHC1, CLIC1, CLIC2, CLIC3, CLIC4, CLIC5, CLIC6, CLINT1, CLIP1, CLIP2, CLIP4, CLK1, CLK2, CLK3, CLK4, CLLU1-AS1, CLMB, CLMN,
CLMP, CLN3, CLN5, CLN6, CLN8, CLNK, CLNS1A, CLOCK, CLP1, CLPB, CLPP, CLPSL2, CLPTM1, CLPTM1L, CLPX, CLRN2, CLSTN1, CLSTN2, CLSTN3, CLTA, CLTB, CLTC, CLTCL1, CLTRN, CLU,
CLUH, CLUL1, CLVS1, CLXN, CLYBL, CMAS, CMBL, CMC1, CMC2, CMC4, CMIP, CMKLR1, CMPK1, CMPK2, CMSS1, CMTM1, CMTM2, CMTM3, CMTM4, CMTM5, CMTM6, CMTM7, CMTM8, CMTR1, CMTR2,
CMYA5, CNBD2, CNBP, CNDP2, CNEP1R1, CNGA1, CNGA3, CNGA4, CNGB1, CNIH1, CNIH2, CNIH3, CNIH4, CNKSR1, CNKSR2, CNKSR3, CNMD, CNN2, CNN3, CNNM2, CNNM3, CNNM4, CNOT1, CNOT10, CNOT11,
CNOT12, CNOT2, CNOT3, CNOT4, CNOT6, CNOT6L, CNOT7, CNOT8, CNOT9, CNP, CNPPD1, CNPY1, CNPY2, CNPY3, CNPY4, CNR1, CNR2, CNRIP1, CNST, CNTD1, CNTFR, CNTLN, CNTN1, CNTN2, CNTN3,
CNTN4, CNTNAP1, CNTNAP2, CNTNAP4, CNTNAP5, CNTRL, CNTROB, COA1, COA3, COA4, COA5, COA6, COA7, COA8, COASY, COBL, COBLL1, COCH, COG1, COG2, COG3, COG4, COG5, COG6, COG7,
COG8, COIL, COL12A1, COL13A1, COL14A1, COL16A1, COL17A1, COL18A1, COL19A1, COL1A1, COL1A2, COL22A1, COL23A1, COL24A1, COL25A1, COL26A1, COL27A1, COL2A1, COL4A1, COL4A2, COL4A3, COL4A4, COL5A1, COL5A3, COL6A1,
COL6A2, COL6A3, COL6A5, COL7A1, COL8A1, COL8A2, COL9A1, COL9A2, COL9A3, COLEC10, COLEC11, COLGALT1, COLQ, COMMD1, COMMD10, COMMD2, COMMD3, COMMD3-BMI1, COMMD4, COMMD5, COMMD6, COMMD7, COMMD8, COMMD9, COMP,
COMT, COMTD1, COP1, COPA, COPB1, COPB2, COPE, COPG1, COPG2, COPS2, COPS3, COPS4, COPS5, COPS6, COPS7A, COPS7B, COPS8, COPS9, COPZ1, COPZ2, COQ10A, COQ10B, COQ2, COQ3, COQ4,
COQ5, COQ6, COQ7, COQ8A, COQ8B, COQ9, CORO1A, CORO1B, CORO1C, CORO2A, CORO2B, CORO6, CORO7, CORO7-PAM16, COTL1, COX10, COX11, COX14, COX15, COX16, COX17, COX18, COX19, COX20, COX4I1,
COX4I2, COX5A, COX5B, COX6A1, COX6A2, COX6B1, COX6B2, COX6C, COX7A2, COX7A2L, COX7B, COX7C, COX8A, COXFA4, COXFA4L2, COXFA4L3, CP, CPA4, CPAMD8, CPAP, CPB1, CPD, CPE, CPEB2, CPEB3,
CPEB4, CPED1, CPLANE1, CPLANE2, CPLX1, CPLX2, CPM, CPN2, CPNE1, CPNE2, CPNE3, CPNE4, CPNE5, CPNE7, CPNE8, CPNE9, CPOX, CPPED1, CPQ, CPS1, CPSF1, CPSF2, CPSF3, CPSF4, CPSF4L,
CPSF6, CPSF7, CPT1A, CPT1B, CPT1C, CPT2, CPTP, CPVL, CPXM1, CPZ, CR1L, CR2, CRABP1, CRABP2, CRACD, CRACDL, CRACR2A, CRACR2B, CRADD, CRAMP1, CRAT, CRB2, CRB3, CRBN, CRCP,
CRCT1, CREB1, CREB3, CREB3L1, CREB3L2, CREB3L4, CREB5, CREBBP, CREBL2, CREBRF, CREBZF, CREG1, CREG2, CRELD1, CRELD2, CREM, CRHR2, CRIM1, CRIP1, CRIP2, CRIP3, CRIPAK, CRIPT, CRISP2, CRISP3,
CRISPLD1, CRISPLD2, CRK, CRKL, CRLF1, CRLF2, CRLF3, CRLS1, CRMP1, CRNKL1, CROCC, CROCC2, CROT, CRP, CRPPA, CRTAC1, CRTAM, CRTAP, CRTC1, CRTC2, CRTC3, CRY1, CRY2, CRYAB, CRYBA2,
CRYBB2, CRYBG1, CRYBG2, CRYBG3, CRYGC, CRYGD, CRYGN, CRYGS, CRYL1, CRYM, CRYZ, CRYZL1, CS, CSAD, CSDC2, CSDE1, CSE1L, CSF1, CSF1R, CSF2, CSF2RB, CSF3, CSF3R, CSGALNACT1, CSGALNACT2,
CSK, CSKMT, CSMD2, CSMD3, CSNK1A1, CSNK1A1L, CSNK1D, CSNK1E, CSNK1G1, CSNK1G2, CSNK1G3, CSNK2A1, CSNK2A2, CSNK2A2IP, CSNK2B, CSPG4, CSPP1, CSRNP1, CSRNP2, CSRP1, CSRP2, CSRP3, CST2, CST3, CST5,
CST6, CST7, CSTA, CSTB, CSTF1, CSTF2, CSTF2T, CSTF3, CSTPP1, CT45A10, CT62, CT83, CTAGE1, CTBP1, CTBP2, CTBS, CTC1, CTCF, CTDNEP1, CTDP1, CTDSP1, CTDSP2, CTDSPL, CTDSPL2, CTH,
CTHRC1, CTIF, CTNNA1, CTNNAL1, CTNNB1, CTNNBIP1, CTNNBL1, CTNND1, CTNND2, CTNS, CTPS1, CTPS2, CTR9, CTRB1, CTSA, CTSB, CTSC, CTSD, CTSE, CTSF, CTSH, CTSL, CTSO, CTSS, CTSV
